Set: chrna5
Organism: Homo sapiens
Source: Harmonizome dataset GeneRIF Biological Term Annotations
Set type: biological term
Association: gene-biological term associations from literature-supported statements describing functions of genes
Measurement: association by literature curation
cholinergic receptor, nicotinic, alpha 5 (neuronal). The protein encoded by this gene is a nicotinic acetylcholine receptor subunit and a member of a superfamily of ligand-gated ion channels that mediate fast signal transmission at synapses. These receptors are thought to be heteropentamers composed of separate but similar subunits. Defects in this gene have been linked to susceptibility to lung cancer type 2 (LNCR2).[provided by RefSeq, Jun 2010] (NCBI Entrez Gene Database, 1138)

Genes (9):
- BDNF (brain derived neurotrophic factor)
- CHAT (choline O-acetyltransferase)
- CHRNA2 (cholinergic receptor nicotinic alpha 2 subunit)
- CHRNA3 (cholinergic receptor nicotinic alpha 3 subunit)
- CHRNA5 (cholinergic receptor nicotinic alpha 5 subunit)
- CHRNB4 (cholinergic receptor nicotinic beta 4 subunit)
- CYP2A6 (cytochrome P450 family 2 subfamily A member 6)
- HYKK (hydroxylysine kinase)
- TP63 (tumor protein p63)
